GO term: retinol transport
Species: Rattus norvegicus
Database: Gene Ontology annotations
Description: The directed movement of retinol into, out of or within a cell, or between cells, by means of some agent such as a transporter or pore. Retinol is vitamin A1, 2,6,6-trimethyl-1-(9'-hydroxy-3',7'-dimethylnona-1',3',5',7'-tetraenyl)cyclohex-1-ene, one of the three components that makes up vitamin A.
Identifier: GO:0034633
Synonyms: vitamin A1 transport
Parent terms: is a organic hydroxy compound transport; is a terpenoid transport
Aspect: biological process
Evidence codes: IBA biological aspect of ancestor; IDA direct assay; IEA electronic annotation; ISO sequence orthology; ISS sequence or structural similarity

Genes annotated directly (3):
- Stra6 (signaling receptor and transporter of retinol STRA6): acts upstream of or within, ISO | involved in, ISS; IBA; ISO
- Stra6l (STRA6-like): acts upstream of or within, ISO
- Rbp4 (retinol binding protein 4): acts upstream of or within, ISO | involved in, IDA PMID:9260907; IBA; IEA
